MP_ABNORMAL_DORSAL_TELENCEPHALIC_COMMISSURE_MORPHOLOGY
Mus musculus, MSigDB 2026.2.Mm, Mammalian Phenotype Ontology

any structural anomaly of the fiber tracts that connect the dorsal region of the two cerebral hemispheres and span the longitudinal fissure, including the corpus callosum and hippocampal commissure

Exact source: MP:0008219

Members (143):
- Abi2 (abl interactor 2)
- Aff3 (AF4/FMR2 family, member 3)
- Akt3 (Akt serine/threonine kinase 3)
- Ank2 (ankyrin 2, brain)
- Ap4e1 (adaptor-related protein complex AP-4, epsilon 1)
- App (amyloid beta precursor protein)
- Arfgef1 (ARF guanine nucleotide exchange factor 1)
- Arhgap35 (Rho GTPase activating protein 35)
- Arhgap5 (Rho GTPase activating protein 5)
- Arid1b (AT-rich interaction domain 1B)
- Arx (aristaless related homeobox)
- Atr (ataxia telangiectasia and Rad3 related)
- Bhlhe22 (basic helix-loop-helix family, member e22)
- Bmi1 (Bmi1 proto-oncogene, polycomb ring finger)
- Bola2 (bolA family member 2)
- Cables1 (CDK5 and Abl enzyme substrate 1)
- Canx (calnexin)
- Carm1 (coactivator-associated arginine methyltransferase 1)
- Casp9 (caspase 9)
- Cd81 (CD81 antigen)
- Cdk5r1 (cyclin dependent kinase 5, regulatory subunit 1)
- Chd7 (chromodomain helicase DNA binding protein 7)
- Clcn2 (chloride channel, voltage-sensitive 2)
- Clip2 (CAP-GLY domain containing linker protein 2)
- Cntnap2 (contactin associated protein-like 2)
- Csf1r (colony stimulating factor 1 receptor)
- Ctnnb1 (catenin beta 1)
- Cul3 (cullin 3)
- Dcc (DCC netrin 1 receptor)
- Dclk1 (doublecortin-like kinase 1)
- Dhcr7 (7-dehydrocholesterol reductase)
- Doc2a (double C2, alpha)
- Draxin (dorsal inhibitory axon guidance protein)
- Dscam (DS cell adhesion molecule)
- Efnb1 (ephrin B1)
- Eif4h (eukaryotic translation initiation factor 4H)
- Eml1 (echinoderm microtubule associated protein like 1)
- Emx1 (empty spiracles homeobox 1)
- Emx2 (empty spiracles homeobox 2)
- Enah (ENAH actin regulator)
- Fezf2 (Fez family zinc finger 2)
- Fgf2 (fibroblast growth factor 2)
- Fgfr2 (fibroblast growth factor receptor 2)
- Filip1 (filamin A interacting protein 1)
- Foxc1 (forkhead box C1)
- Foxg1 (forkhead box G1)
- Fyn (Fyn proto-oncogene, Src family tyrosine kinase)
- Fzd3 (frizzled class receptor 3)
- Galc (galactosylceramidase)
- Gatad2b (GATA zinc finger domain containing 2B)
- Gdpd3 (glycerophosphodiester phosphodiesterase domain containing 3)
- Gfap (glial fibrillary acidic protein)
- Gli3 (GLI-Kruppel family member GLI3)
- Hesx1 (homeobox gene expressed in ES cells)
- Hfe (homeostatic iron regulator)
- Hsf1 (heat shock factor 1)
- Hspa5 (heat shock protein family A (Hsp70) member 5)
- Iqsec2 (IQ motif and Sec7 domain 2)
- Ireb2 (iron responsive element binding protein 2)
- Itpr3 (inositol 1,4,5-triphosphate receptor 3)
- Itsn1 (intersectin 1 (SH3 domain protein 1A))
- Kcnq2 (potassium voltage-gated channel, subfamily Q, member 2)
- Kdm4b (lysine (K)-specific demethylase 4B)
- Kif3b (kinesin family member 3B)
- Klf7 (Kruppel-like transcription factor 7 (ubiquitous))
- Kptn (kaptin)
- Lhx5 (LIM homeobox protein 5)
- Lrp2 (low density lipoprotein receptor-related protein 2)
- Lynx1 (Ly6/neurotoxin 1)
- Man2c1 (mannosidase, alpha, class 2C, member 1)
- Map1b (microtubule-associated protein 1B)
- Map3k12 (mitogen-activated protein kinase kinase kinase 12)
- Mapk8ip3 (mitogen-activated protein kinase 8 interacting protein 3)
- Marchf7 (membrane associated ring-CH-type finger 7)
- Marcks (myristoylated alanine rich protein kinase C substrate)
- Marcksl1 (MARCKS-like 1)
- Mast1 (microtubule associated serine/threonine kinase 1)
- Maz (MYC-associated zinc finger protein (purine-binding transcription factor))
- Mbp (myelin basic protein)
- Mid1 (midline 1)
- Msi1 (musashi RNA-binding protein 1)
- Mvp (major vault protein)
- Mycbp2 (MYC binding protein 2, E3 ubiquitin protein ligase)
- Myt1l (myelin transcription factor 1-like)
- Napa (N-ethylmaleimide sensitive fusion protein attachment protein alpha)
- Ndst1 (N-deacetylase/N-sulfotransferase (heparan glucosaminyl) 1)
- Nfia (nuclear factor I/A)
- Nfib (nuclear factor I/B)
- Nfix (nuclear factor I/X)
- Nipbl (NIPBL cohesin loading factor)
- Nos2 (nitric oxide synthase 2, inducible)
- Npas3 (neuronal PAS domain protein 3)
- Npc1 (NPC intracellular cholesterol transporter 1)
- Nr2f1 (nuclear receptor subfamily 2, group F, member 1)
- Nrp1 (neuropilin 1)
- Ntn1 (netrin 1)
- Pah (phenylalanine hydroxylase)
- Pdzd8 (PDZ domain containing 8)
- Pfdn1 (prefoldin 1)
- Plaa (phospholipase A2, activating protein)
- Ppm1l (protein phosphatase 1 (formerly 2C)-like)
- Ppp4c (protein phosphatase 4, catalytic subunit)
- Prdm8 (PR domain containing 8)
- Pycr2 (pyrroline-5-carboxylate reductase family, member 2)
- Qprt (quinolinate phosphoribosyltransferase)
- Rab18 (RAB18, member RAS oncogene family)
- Robo1 (roundabout guidance receptor 1)
- Rpgrip1l (Rpgrip1-like)
- Shtn1 (shootin 1)
- Slc12a6 (solute carrier family 12, member 6)
- Slc17a5 (solute carrier family 17 (anion/sugar transporter), member 5)
- Slc1a4 (solute carrier family 1 (glutamate/neutral amino acid transporter), member 4)
- Slc33a1 (solute carrier family 33 (acetyl-CoA transporter), member 1)
- Slx1b (structure-specific endonuclease subunit SLX1B)
- Sox2 (SRY (sex determining region Y)-box 2)
- Sox3 (SRY (sex determining region Y)-box 3)
- Spn (sialophorin)
- Spock3 (sparc/osteonectin, cwcv and kazal-like domains proteoglycan 3)
- Srrm4 (serine/arginine repetitive matrix 4)
- Suz12 (SUZ12 polycomb repressive complex 2 subunit)
- Svbp (small vasohibin binding protein)
- Taok2 (TAO kinase 2)
- Tcf4 (transcription factor 4)
- Tert (telomerase reverse transcriptase)
- Thoc2 (THO complex 2)
- Tmem67 (transmembrane protein 67)
- Trappc9 (trafficking protein particle complex 9)
- Trim67 (tripartite motif-containing 67)
- Trim9 (tripartite motif-containing 9)
- Tsku (tsukushi, small leucine rich proteoglycan)
- Tubb2b (tubulin, beta 2B class IIB)
- Tubb3 (tubulin, beta 3 class III)
- Ube3b (ubiquitin protein ligase E3B)
- Ulk4 (unc-51-like kinase 4)
- Usp14 (ubiquitin specific peptidase 14)
- Vangl2 (VANGL planar cell polarity 2)
- Vax1 (ventral anterior homeobox 1)
- Wasf1 (WASP family, member 1)
- Zdhhc13 (zinc finger, DHHC domain containing 13)
- Zdhhc9 (zinc finger, DHHC domain containing 9)
- Zfp423 (zinc finger protein 423)
- Zg16 (zymogen granule protein 16)
- Zic2 (zinc finger protein of the cerebellum 2)
